WAY-322496
Homo sapiens, Probes & Drugs

Targets (5):
- AMPC: biochemical pActivity 6.25
- KDM4E (lysine demethylase 4E): biochemical pActivity 4.4
- MAPT (microtubule associated protein tau): biochemical pActivity 4.4
- TGR: biochemical pActivity 4.35
- TSHR (thyroid stimulating hormone receptor): biochemical pActivity 4.6
